Organism: Homo sapiens
Source: Harmonizome dataset WikiPathways Pathways 2024
Set type: pathway
Association: protein-pathway associations from curated pathways
Measurement: association by literature curation

Genes (22):
PECR, ECHDC1, ACSL5, PC, ACSL4, HADH, DECR1, FASN, ACSL1, ACSL3, ECHDC3, ACAA2, ACLY, ACSS2, ACACA, ECHDC2, ECH1, ECHS1, SCD, MECR, ACACB, ACSL6

Gene list: Fatty acid biosynthesis
Link: https://www.wikipathways.org/pathways/WP357.html
